Organism: Homo sapiens
Source: DSigDB
Evidence: approved drug, PubChem bioassay activity

Targets (14):
- HTR2B (5-hydroxytryptamine receptor 2B): IC50 0.373 uM
- HTR2C (5-hydroxytryptamine receptor 2C): IC50 1.021 uM
- CYP2D6 (cytochrome P450 family 2 subfamily D member 6 (gene/pseudogene)): IC50 6.2175 uM
- CHRM1 (cholinergic receptor muscarinic 1): IC50 0.675 uM
- ADRA1D (adrenoceptor alpha 1D): IC50 1.215 uM
- ADRA2A (adrenoceptor alpha 2A): IC50 1.551 uM
- CHRM2 (cholinergic receptor muscarinic 2): IC50 1.158 uM
- DRD3 (dopamine receptor D3): IC50 2.992 uM
- SLC6A3 (solute carrier family 6 member 3): IC50 0.763 uM
- HRH1 (histamine receptor H1): IC50 0.038 uM
- CHRM4 (cholinergic receptor muscarinic 4): IC50 0.852 uM
- HTR2A (5-hydroxytryptamine receptor 2A): IC50 0.225 uM
- CHRM5 (cholinergic receptor muscarinic 5): IC50 0.633 uM
- CHRM3 (cholinergic receptor muscarinic 3): IC50 0.748 uM

Compound: CYCLIZINE
